protein-RNA complex assembly
Gallus gallus, Gene Ontology annotations

The aggregation, arrangement and bonding together of proteins and RNA molecules to form a ribonucleoprotein complex.

Identifier: GO:0022618
Synonyms: ribonucleoprotein complex assembly; RNA-protein complex assembly; RNP complex assembly
Parent terms: is a protein-containing complex assembly; is a protein-RNA complex organization; part of ribonucleoprotein complex biogenesis
Child terms with annotated genes: ribosomal large subunit assembly (24); ribosomal small subunit assembly (12); spliceosomal complex assembly (37); generation of catalytic spliceosome for first transesterification step (1); generation of catalytic spliceosome for second transesterification step (1); formation of quadruple SL/U4/U5/U6 snRNP (1); spliceosomal snRNP assembly (29); spliceosome conformational change to release U4 (or U4atac) and U1 (or U11) (1); spliceosomal conformational changes to generate catalytic conformation (3); small nucleolar ribonucleoprotein complex assembly (7); formation of translation preinitiation complex (4); formation of cytoplasmic translation initiation complex (12); mRNA splice site recognition (22); small-subunit processome assembly (2); RISC complex assembly (9); assembly of large subunit precursor of preribosome (1); telomerase holoenzyme complex assembly (4)
Aspect: biological process
Evidence codes: IEA electronic annotation

Genes annotated directly (3):
- SHQ1 (SHQ1, H/ACA ribonucleoprotein assembly factor): involved in, IEA
- SNRPF (small nuclear ribonucleoprotein polypeptide F): involved in, IEA
- STRAP (serine/threonine kinase receptor associated protein): involved in, IEA

Further genes annotated to more specific terms (133):
- A0A8V0XAG1
- AGO1 (argonaute 1, RISC catalytic component)
- AGO2 (argonaute 2, RISC catalytic component)
- AGO3 (argonaute 3, RISC catalytic component)
- AGO4 (argonaute 4, RISC catalytic component)
- BOP1 (block of proliferation 1)
- BRIX1 (BRX1, biogenesis of ribosomes)
- CCDC94 (coiled-coil domain containing 94)
- CELF1 (CUGBP Elav-like family member 1)
- CELF2 (CUGBP Elav-like family member 2)
- CELF3 (CUGBP Elav-like family member 3)
- CELF4 (CUGBP Elav-like family member 4)
- CELF5 (CUGBP Elav-like family member 5)
- CELF6 (CUGBP Elav-like family member 6)
- CLNS1A (chloride nucleotide-sensitive channel 1A)
- CLP1 (cleavage and polyadenylation factor I subunit 1)
- COIL (coilin)
- CRNKL1 (crooked neck pre-mRNA splicing factor 1)
- DDX20 (DEAD-box helicase 20)
- DDX28 (DEAD-box helicase 28)
- DDX42 (DEAD-box helicase 42)
- DHX29 (DExH-box helicase 29)
- DHX30 (DExH-box helicase 30)
- DICER1 (dicer 1, ribonuclease III)
- EIF2D (eukaryotic translation initiation factor 2D)
- EIF2S3 (eukaryotic translation initiation factor 2 subunit gamma)
- EIF3A (eukaryotic translation initiation factor 3 subunit A)
- EIF3B (eukaryotic translation initiation factor 3 subunit B)
- EIF3D (eukaryotic translation initiation factor 3 subunit D)
- EIF3E (eukaryotic translation initiation factor 3 subunit E)
- EIF3F (eukaryotic translation initiation factor 3 subunit F)
- EIF3G (eukaryotic translation initiation factor 3, subunit G)
- EIF3H (eukaryotic translation initiation factor 3 subunit H)
- EIF3I (eukaryotic translation initiation factor 3 subunit I)
- EIF3J (eukaryotic translation initiation factor 3 subunit J)
- EIF3K (eukaryotic translation initiation factor 3 subunit K)
- EIF3L (eukaryotic translation initiation factor 3 subunit L)
- EIF3M (eukaryotic translation initiation factor 3 subunit M)
- EIF6 (eukaryotic translation initiation factor 6)
- ERAL1 (Era like 12S mitochondrial rRNA chaperone 1)
- FAM179B (family with sequence similarity 179 member B)
- FASTKD2 (FAST kinase domains 2)
- GEMIN2 (gem nuclear organelle associated protein 2)
- GEMIN4 (gem nuclear organelle associated protein 4)
- GEMIN5 (gem nuclear organelle associated protein 5)
- GEMIN7 (gem nuclear organelle associated protein 7)
- GEMIN8 (gem nuclear organelle associated protein 8)
- GLTSCR2 (glioma tumor suppressor candidate region gene 2)
- GTPBP10 (GTP binding protein 10)
- GTPBP6 (GTP binding protein 6 (putative))
- HSP90AB1 (heat shock protein 90 alpha family class B member 1)
- HTATSF1 (HIV-1 Tat specific factor 1)
- ISY1 (ISY1 splicing factor homolog)
- KHDC4 (KH domain containing 4, pre-mRNA splicing factor)
- LOC112530002 (U4 spliceosomal RNA)
- LOC121107541 (CUGBP Elav-like family member 3)
- LSM4 (LSM4 homolog, U6 small nuclear RNA and mRNA degradation associated)
- LUC7L (LUC7 like)
- LUC7L2 (LUC7 like 2, pre-mRNA splicing factor)
- LUC7L3 (LUC7 like 3 pre-mRNA splicing factor)
- MALSU1 (mitochondrial assembly of ribosomal large subunit 1)
- MCAT (malonyl-CoA-acyl carrier protein transacylase)
- MDN1 (midasin AAA ATPase 1)
- METTL15 (methyltransferase 15, mitochondrial 12S rRNA N4-cytidine)
- MRM2 (mitochondrial rRNA methyltransferase 2)
- MRM3 (mitochondrial rRNA methyltransferase 3)
- MRTO4 (MRT4 homolog, ribosome maturation factor)
- MTG1 (mitochondrial ribosome associated GTPase 1)
- MTG2 (mitochondrial ribosome associated GTPase 2)
- MTIF2 (mitochondrial translational initiation factor 2)
- NAF1 (nuclear assembly factor 1 ribonucleoprotein)
- NDUFAB1 (NADH:ubiquinone oxidoreductase subunit AB1)
- NOA1 (nitric oxide associated 1)
- NOP2 (NOP2 nucleolar protein)
- NOPCHAP1 (NOP protein chaperone 1)
- NSUN2 (NOP2/Sun RNA methyltransferase family member 2)
- NSUN4 (NOP2/Sun RNA methyltransferase family member 4)
- NUFIP1 (NUFIP1, FMR1 interacting protein 1)
- NVL (nuclear VCP-like)
- PIH1D2 (PIH1 domain containing 2)
- PRKDC (protein kinase, DNA-activated, catalytic polypeptide)
- PRMT5 (protein arginine methyltransferase 5)
- PRMT7 (protein arginine methyltransferase 7)
- PRPF19 (pre-mRNA processing factor 19)
- PRPF3 (pre-mRNA processing factor 3)
- PRPF4B (pre-mRNA processing factor 4B)
- PRPF6 (pre-mRNA processing factor 6)
- PSIP1 (PC4 and SFRS1 interacting protein 1)
- PTGES3 (prostaglandin E synthase 3)
- PWP2 (PWP2 small subunit processome component)
- RBFA (ribosome binding factor A (putative))
- RBM10 (RNA binding motif protein 10)
- RCC1L (RCC1 like)
- RPF2 (ribosome production factor 2 homolog)
- RPL5 (ribosomal protein L5)
- RPS28 (ribosomal protein S28)
- RPSA2 (ribosomal protein SA)
- RRP7A (ribosomal RNA processing 7 homolog A)
- RRS1 (ribosome biogenesis regulator homolog)
- RSRP1 (arginine and serine rich protein 1)
- SART3 (squamous cell carcinoma antigen recognized by T-cells 3)
- SCAF11 (SR-related CTD-associated factor 11)
- SETX (senataxin)
- SF3A1 (splicing factor 3a subunit 1)
- SF3A2 (splicing factor 3a subunit 2)
- SF3B1 (splicing factor 3b subunit 1)
- SFSWAP (splicing factor SWAP homolog)
- SLU7 (SLU7 homolog, splicing factor)
- SNRNP200 (small nuclear ribonucleoprotein U5 subunit 200)
- SNRPC (small nuclear ribonucleoprotein polypeptide C)
- SNRPD1 (small nuclear ribonucleoprotein D1 polypeptide)
- SNRPD2 (small nuclear ribonucleoprotein D2 polypeptide)
- SNRPD3 (small nuclear ribonucleoprotein D3 polypeptide)
- SNRPE (small nuclear ribonucleoprotein polypeptide E)
- SNRPGP15 (small nuclear ribonucleoprotein polypeptide G pseudogene 15)
- SNRPN (small nuclear ribonucleoprotein polypeptide N)
- SRPK1 (SRSF protein kinase 1)
- SRPK2 (SRSF protein kinase 2)
- SRSF1 (serine and arginine rich splicing factor 1)
- SRSF10 (serine/arginine-rich splicing factor 10)
- SRSF6 (serine and arginine rich splicing factor 6)
- TAF9 (TATA-box binding protein associated factor 9)
- TARBP2 (TARBP2, RISC loading complex RNA binding subunit)
- TFB1M (transcription factor B1, mitochondrial)
- TSN (translin)
- TSNAX (translin associated factor X)
- TSSC4 (tumor suppressing subtransferable candidate 4)
- USP39 (ubiquitin specific peptidase 39)
- USP4 (ubiquitin specific peptidase 4)
- XRCC5 (X-ray repair cross complementing 5)
- YTHDC1 (YTH domain containing 1)
- ZNHIT6 (zinc finger HIT-type containing 6)
- ZRSR2 (zinc finger CCCH-type, RNA binding motif and serine/arginine rich 2)
